Chemokine signaling pathway Mus musculus WP2292
Mus musculus, Enrichr library WikiPathways 2016

Set type: genes taking part in a curated pathway
Resource: http://www.wikipathways.org/index.php/Download_Pathways

Genes (165):
Ccr10, Ccr9, Adcy1, Adcy2, Adcy3, Adcy4, Adcy5, Adcy6, Adcy7, Adcy8, Adcy9, Akt1, Akt2, Akt3, Arrb1, Arrb2, Bcar1, Braf, Ccl1, Ccl11, CCL13, Ccl17, Ccl19, Ccl2, Ccl20, CCL21,
Ccl22, Ccl24, Ccl25, Ccl27a, Ccl28, CCL3L3, Ccl4, Ccl5, Ccr1, Ccr2, Ccr3, Ccr5, Ccr6, Ccr7, Ccr8, Chuk, Ccr4, Crk, Crkl, Csk, Cx3cl1, Cx3cr1, Cxcl10, Cxcl12, Cxcl13,
Cxcl14, Cxcl16, Cxcl2, Cxcl3, Cxcl5, Cxcr1, Cxcr2, Cxcr3, Cxcr4, Cxcr5, Cxcr6, Dock2, Elmo1, Fgr, Foxo3, Gnai1, Gnai2, Gnai3, Gnb1, Gnb2, Gnb3, Gnb4, Gnb5, Gng10, Gng11,
Gng12, Gng13, Gng2, Gng3, Gng4, Gng5, Gng7, Gng8, Gngt1, Gngt2, Grb2, Grk1, Grk2, Grk4, Grk5, Grk6, Gsk3a, Gsk3b, Hck, Hras, Ikbkb, Ikbkg, Itk, Jak2, Jak3,
Kras, LOC648044, Lyn, Map2k1, Mapk1, Mapk3, Ncf1, Nfkb1, Nfkbia, Nfkbib, Nras, Pard3, Pf4, Pik3ca, Pik3cb, Pik3cd, Pik3cg, Pik3r1, Pik3r2, Pik3r3, Pik3r5, Pak1, Plcb1, Plcb2, Plcb3,
Plcb4, Prex1, Prkaca, Prkacb, Prkcb, Prkcd, Prkcz, Prkx, Ptk2, Ptk2b, Pxn, Rac1, Rac2, Raf1, Rap1a, Rap1b, Rasgrp2, Rela, Rhoa, Rock1, Rock2, Shc1, Shc2, Shc3, Shc4,
Sos1, Sos2, Stat1, Stat2, Stat3, Stat5b, Tiam1, Tiam2, Vav1, Vav2, Vav3, Was, Xcl1, Xcr1
